L-054,522
Homo sapiens, Probes & Drugs

Targets (5):
- SSTR1 (somatostatin receptor 1): biochemical pActivity 5.62
- SSTR2 (somatostatin receptor 2): agonist; biochemical pActivity 11.0; cellular pActivity 11.0
- SSTR3 (somatostatin receptor 3): biochemical pActivity 7.51
- SSTR4 (somatostatin receptor 4): biochemical pActivity 7.09
- SSTR5 (somatostatin receptor 5): biochemical pActivity 6.79
